# Lymphatic Malformation 11

Organism: Homo sapiens
Source: Rat Genome Database disease ontology annotations
Evidence codes: IAGP association of genotype and phenotype

Characterized by lower extremity edema, with onset in the second or third decade of life. Caused by heterozygous mutation in the TIE1 gene on chromosome 1p34. (OMIM)

Genes annotated directly (1):
- TIE1 (tyrosine kinase with immunoglobulin like and EGF like domains 1): IAGP from ClinVar; IAGP from OMIM; IAGP from ClinVar PMID:25741868

Identifier: DOID:9004103
Synonyms: LMPHM11; TIE1-RELATED CONDITION
Parent terms: is a hereditary lymphedema
